microRNA set: CUCCUCU
Species: Gallus gallus
Database: miEAA, miRBase Seed family mature

microRNAs (1):
- gga-miR-12291-3p
